NCI-H727
Homo sapiens, Harmonizome dataset GDSC Cell Line Gene Expression Profiles

disease: carcinoid (Cell Line Ontology, CLO_0008111)

Set type: cell line
Association: gene-cell line associations by differential expression of gene across cell lines
Measurement: gene expression by microarray

High expression (231):
F2, PCDHA9, TRPC6, AGTR1, MXD4, RPH3AL, GRIA3, B3GALT2, ARL2, CAPN5, ACP2, VIP, PRSS1, MTCH2, HAL, TLE5, YIPF4, LRP5, TMEM176A, PRSS3P2, STYXL1, IGF2, ADCYAP1, SLC1A7, CALCA,
TMEM176B, MADD, SACK1E, CTPS2, PRSS2, SERPINA10, ARSL, SYT13, ANKHD1, IGF2-AS, COPE, SPA17, ESRRA, FKBP2, ARHGAP6, OPCML, ASIC2, ACTR1B, KDM5C, PRKAB2, PARM1, STOML1, TRAPPC12, KIF3B, HPN,
HOXD3, APOB, UNC13A, NDUFS3, TFF1, SST, DOCK6, PGLS, CLCA1, NTS, FLRT3, ATG13, UBXN4, MAU2, HIGD1A, ZNF432, ZNF44, ARID3A, PGPEP1, COX8A, STK16, SPINK1, HOXB6, VPS37C, ALLC,
OGFOD2, FOXB1, ZNF408, XCL1, PROC, KCNK10, INHA, MARK2, AMBP, TRIB3, MAPK8IP1, ADAM28, TRIM44, SIGLEC15, AMH, HOOK2, EHBP1, CECR7, DMTN, BACE1, LSM4, FOXA2, ABCB4, B3GNT3, STX18,
CHGB, MRPS35, ARFGAP2, C5, ATP2A3, E2F4, TOX3, EPB41L4B, CRTC1, GABRA2, TCTA, COX5A, NDUFA13, GANAB, ZNF14, RAB6A, GFPT1, MRPL48, CCDC91, ZNF688, RAB11A, RFK, APOBEC1, MIA3, LETMD1,
MST1L, CEACAM6, CREB3L1, IL17B, GALE, ABCG1, RNASE4, ATP9B, TOP1, ASGR2, TMEM156, HTR2A, FIBP, ISG20, UBE2K, DEPTOR, SCG3, PTPRH, KIAA1661, MYH7B, TBX5, IGFBP1, PTS, DIABLO, CEACAM5,
CEP164, CRCP, TFF3, UBL4A, PIGQ, ATP2A2, C4BPA, PRRG2, SCN3B, VGF, PTPRN, PAH, SEC23B, RBCK1, AGMAT, HDGFL3, HNF1A, MAP4K3, ELOB, INPP1, F5, CST3, PRSS3, UPF1, IRX4,
PRSS16, PIWIL1, PAK3, LRP5L, POLR3B, VIL1, CRYBA2, BTBD3, AACS, PCNX2, RAB14, ORMDL2, LINC00869, SYF2, GCNT3, DCTN2, MKKS, CAPN9, HLCS, NSG2, PRODH, KDR, C2CD2L, MAP2K6, RGS7,
TMX2, SERINC3, SCAMP5, HACL2, UBE2M, AKR7A3, STX5, TCEA1, BTC, IHH, SIX2, TM4SF5, CYP2R1, CCS, TXNL4A, TRAPPC4, RAP2A, APBB3, F7, KCNK3, RAD23A, GRID2, HBB, ADGRG1, NR2F6,
GPER1, GATC, CHMP2A, MCHR1, MIA2, MAGED2

Low expression (159):
DCAF7, RANBP6, MED13, TLK2, DDX42, HTR1F, HIPK1, DDX5, PPP1R8, PSMD12, NOL11, CSDE1, MRPS30, RAB23, LRP8, TCF7, FTSJ3, CCDC47, ADAM20, PIM2, PSMC5, ARHGAP24, POLD1, DRC9, BNIP2,
FOXN3, DCN, PCYT1A, MICB, AHCTF1, NUFIP1, EIF5A2, PCDH12, MEOX1, POLG2, SOCS3, CCL2, UTP18, ADK, TRHDE, CNGB3, ACTN3, TSC22D2, ST7L, SEC23A, SLC16A2, LY6E, PUM3, TRIM37, WDR70,
SAP30BP, RASA2, TACO1, DROSHA, CBR3, SIAH2, COL26A1, DNAJC13, TOPORS, CCR2, TAF1B, MBD4, DOCK10, METTL8, HEMK2, CSNK2B, LAMA2, TINF2, ADH5, TWIST1, HAUS6, ACLY, MYH2, CAMK2A, SIKE1,
TRIM33, ITPKB, LIPE, NOLC1, GOLGA3, NCK1, NOC3L, CHM, PIK3R4, RIPK1, COPS2, NAA30, DOK3, GLO1, CBFB, DHX40, PNPLA3, DCLRE1B, KCNN1, AMZ2, ARMC8, LAS1L, S100PBP, A2M, FBXL8,
HTATSF1, TBC1D22B, UBQLN3, ANXA6, NUP62, AJAP1, ICE1, ZNF225, CDYL, BAG4, SNRPD2, DMC1, BECN1, IMPDH1, SLC9A6, ATP11B, VPS8, UMPS, BDH2, DGKE, RAB40A, EFNA4, SERPINB2, BCAS2, CYP2J2,
VIM, MTMR4, GCAT, NUP85, GAB1, HADHA, NVL, ITGA7, CAMSAP1, PLXNB3, DBR1, RFC1, VANGL1, TEX2, ATF6B, PRDX1, CCHCR1, PRKX, FTSJ1, PTCH2, DFFA, PRKAR2B, RAB29, ZNF217, EMC1,
SEMG1, ARID4A, ATRX, SLC16A1, WDR3, EIF4A3, ATP1B3, PCDHGA11, C8B
